# red light photoreceptor activity

Organism: Arabidopsis thaliana
Source: Gene Ontology annotations
Aspect: molecular function
Evidence codes: IDA direct assay

The function of absorbing and responding to electromagnetic radiation with a wavelength of approximately 660nm. The response may involve a change in conformation.

Genes annotated directly (1):
- PHYB (phytochrome B): enables, IDA PMID:23321421

Identifier: GO:0031517
Parent terms: is a red or far-red light photoreceptor activity
